Relations of Homo sapiens UTP25 in curated interaction databases, through Pathway Commons

UTP25 interacts with AAK1 (BioGRID) [PMID 33961781, 36736316]; AATF (BioGRID) [PMID 31363146]; ABT1 (BioGRID) [PMID 33961781]; AGO4 (BioGRID) [PMID 33961781]; AHCYL1 (BioGRID) [PMID 35831314]; AHR (BioGRID) [PMID 33961781]; AP2A1 (BioGRID) [PMID 26472760]; AP2A2 (BioGRID) [PMID 26472760]; AP2B1 (BioGRID) [PMID 26472760]; AP2M1 (IntAct/BioGRID) [PMID 26186194, 28514442, 32296183, 33961781]; AP2S1 (BioGRID) [PMID 26472760]; APP (BioGRID) [PMID 21832049]; ARRB2 (IntAct/BioGRID) [PMID 28514442, 33961781]; ATP5PB (BioGRID) [PMID 33961781]; AZU1 (IntAct/BioGRID) [PMID 26186194, 28514442]; BMP2K (BioGRID) [PMID 36736316]; BRD1 (IntAct) [PMID 27142060]; CDC16 (BioGRID) [PMID 35831314]; CDKN2AIP (IntAct/BioGRID) [PMID 26496610]; CEP70 (IntAct/BioGRID) [PMID 25416956, 29892012, 31515488, 32296183]; CHCHD2 (BioGRID) [PMID 33961781]; CHST5 (BioGRID) [PMID 33961781]; CT45A5 (BioGRID) [PMID 33961781]; DDA1 (BioGRID) [PMID 37689310]; DMAP1 (BioGRID) [PMID 24981860].
UTP25 interacts with EIF3E (BioGRID) [PMID 26344197]; EN1 (BioGRID) [PMID 33961781]; ESR1 (IntAct/BioGRID) [PMID 31527615]; FBL (IntAct/BioGRID) [PMID 29568061, 34079125]; FCGRT (BioGRID) [PMID 33961781]; FOXA1 (BioGRID) [PMID 27926873]; GRK6 (BioGRID) [PMID 33961781]; H1-6 (IntAct/BioGRID) [PMID 24981860]; IMP3 (BioGRID) [PMID 26472760, 33961781, 35271311]; IMP4 (BioGRID) [PMID 33961781]; JUNB (BioGRID) [PMID 33961781]; KIF14 (BioGRID) [PMID 31586073]; LLGL2 (IntAct/BioGRID) [PMID 28514442]; MAGEA11 (IntAct/BioGRID/HPRD) [PMID 16189514, 25416956]; MAPKAPK3 (BioGRID) [PMID 35271311]; MED17 (BioGRID) [PMID 33961781]; MEOX2 (BioGRID) [PMID 32296183]; MID2 (IntAct/BioGRID) [PMID 25416956, 29892012, 31515488]; MIPOL1 (IntAct/BioGRID) [PMID 25416956, 29892012]; MPHOSPH10 (BioGRID) [PMID 26472760, 35271311]; MRPL18 (BioGRID) [PMID 24981860]; MRPL20 (BioGRID) [PMID 24981860]; MRPL39 (BioGRID) [PMID 24981860]; MRPL43 (BioGRID) [PMID 24981860]; MRPL44 (BioGRID) [PMID 24981860].
UTP25 interacts with MSTN (BioGRID) [PMID 33961781]; MVP (BioGRID) [PMID 35831314]; MYC (BioGRID) [PMID 36424410]; MYO18A (BioGRID) [PMID 26344197]; NAP1L4 (BioGRID) [PMID 24981860]; NOM1 (BioGRID) [PMID 33961781]; NTRK1 (BioGRID) [PMID 25921289]; NUPR1 (BioGRID) [PMID 32780723]; PCBP2 (BioGRID) [PMID 34133714]; PLCD4 (BioGRID) [PMID 33961781]; PLEKHA4 (BioGRID) [PMID 31091453]; PPAN (IntAct/BioGRID) [PMID 28514442, 33961781]; PPP6R3 (BioGRID) [PMID 26344197]; PREX1 (BioGRID) [PMID 33961781]; PRKN (BioGRID) [PMID 35256949]; PRPF31 (IntAct/BioGRID) [PMID 28514442, 33961781]; PSME3 (IntAct/BioGRID) [PMID 26186194, 26472760, 28514442, 33961781]; PTGES3 (BioGRID) [PMID 33961781]; PXK (BioGRID) [PMID 33961781]; RPS24 (BioGRID) [PMID 34079125]; RPS6 (IntAct/BioGRID) [PMID 29568061, 34079125]; RUFY1 (IntAct/BioGRID) [PMID 25416956, 29892012, 31515488, 32296183]; SIRT6 (BioGRID) [PMID 34244565]; SIRT7 (BioGRID) [PMID 22586326]; SP110 (BioGRID) [PMID 31753913].
UTP25 interacts with SYT2 (BioGRID) [PMID 33961781]; SYT9 (BioGRID) [PMID 33961781]; TIPARP (BioGRID) [PMID 35439318]; TRIM62 (IntAct/BioGRID) [PMID 32296183]; TRIM67 (BioGRID) [PMID 36215168]; TRIM9 (IntAct/BioGRID) [PMID 32296183]; UTP3 (BioGRID) [PMID 33961781]; VIRMA (BioGRID) [PMID 29507755]; ZBTB10 (IntAct/BioGRID) [PMID 32296183]; ZBTB49 (BioGRID) [PMID 33961781]; ZNF460 (BioGRID) [PMID 33961781]; ZNF653 (BioGRID) [PMID 33961781]; ZRANB1 (BioGRID) [PMID 35944360].